# GOCC_MICROTUBULE_CYTOSKELETON

Organism: Homo sapiens
Source: MSigDB 2026.2.Hs, GO cellular component

microtubule cytoskeleton

Members (1282):
GEM, TMUB1, PIN1, SPAG6, TOGARAM1, LRRIQ1, GIT1, SARM1, PAX2, CEP164, CEP63, CIAO1, PPP1R35, CCHCR1, SASS6, KLHL5, RANBP9, INTS6L, LRGUK, CCDC22, KIF20A, POLR3H, CYLD, KIF1A, DCTN5,
IRAG2, DNAH12, RAN, FBF1, ARHGEF7, CALM3, ARHGEF10, MAGI2, YES1, DNAH5, MAP1A, CEP68, PRKACA, RAB8A, SMO, TRIM69, SPECC1L, CCDC92, KANSL1, AHI1, WDR35, UHRF1, PMF1, PCNA, CEP97,
NSMCE1, MAP7D2, CRACR2A, TSG101, TEX12, PPP2R3C, TTBK1, PTK2, DNAH17, SPMIP9, RTTN, DCDC2B, RASSF7, TTLL3, SEPTIN8, IK, ITSN2, AKAP11, TCP11L1, CCDC88C, KIFAP3, TEX9, MAPK1, DPYSL2, GAS2L1,
DCXR, CFAP20, IFT88, CCND2, CCDC170, KATNAL2, CCDC85B, ARMC9, WDR11, ARL8A, BRCA2, RUSC1, BBS9, POC1A, PTPN23, RIMBP3B, CCDC61, GLI1, IFT22, TUBGCP4, IQCB1, PCM1, DCTN2, BICD1, DYRK3,
RPGRIP1L, KIF2C, DNAH2, RNF19A, ECPAS, FNTA, MAP9, CENPV, GAN, LUZP1, ASPM, DYNLL2, CCDC28B, EYS, PSMB4, CFAP96, NUDCD2, DYNC2I1, CEP112, TPGS1, BLOC1S2, PROCR, ODF2L, MX2, TUBA8,
MIB1, PARP4, KIFC1, GEN1, REEP4, CSPP1, TUBAL3, BMERB1, MAP7D3, BORCS5, CEP72, TRIM32, DYNC1LI1, TPPP3, CDK1, CHMP4BP1, CEP250, MICALL1, SPMIP6, NCKAP5L, TWSG1, PTPN20, PHF1, CHMP3, DNAL4,
CCDC178, BRCC3, DYNC1I2, BCL2L11, CCDC69, HSF1, TADA3, BLOC1S6, CDC42EP2, CCAR2, ACTR1A, SPECC1, MBIP, CDC14A, BBS5, RILPL1, EFHB, BBIP1, KIFC3, MFN2, ATAT1, MID2, BBLN, AUNIP, NPM1,
ARHGEF2, BUB1B, PPP4R2, TTLL6, PDE4D, TAOK1, SAXO6, SRPRB, PRKAR1A, PEA15, KIF5C, KIF14, CIBAR1, TRAT1, FIGN, CCP110, CHMP4A, SEPTIN7, MTCL3, WDR73, BBOF1, GLG1, MPHOSPH9, MTA1, CEP20,
CHMP2B, NEIL1, NEURL4, PCIF1, PXN, SPAG17, CCNE1, NAV2, TSSK2, CCDC116, BCCIP, CNTRL, RASSF1, LIMK2, MAPRE3, SAXO2, HOOK3, FGF13, CIMAP1D, ZMYND10, TPX2, FTCD, CCDC146, UBXN2B, EIF3A,
ARL3, ABRAXAS2, SGF29, STRBP, CDC6, KIF12, FES, DNAH7, CDK10, CBX1, ROCK2, DNAAF1, TACC2, IFT54, ILK, KAT14, DRC4, VIM, CCT5, CEP76, SKA3, TUBG2, KATNB1, SPMIP8, IFT25,
RGS14, SEPTIN6, KIF27, RAB3D, SYBU, CKAP2L, MAST4, FBXW11, LATS2, CHMP4C, TRIM43, PIK3R5, WHRN, MEFV, CHMP4B, HSPA1B, KAT2A, CEP57, NME8, RAD51D, PPP1CC, CCSER2, KIAA0586, RPS6KA2, GAS2L2,
CIMIP2C, CSNK1A1, WASHC1, MKS1, CCDC68, KATNBL1, CCDC77, DNAH14, KLC1, PDE4DIP, TBCCD1, DLG5, TUBD1, ARL8B, B9D1, POLB, KANSL3, CCDC81, CFAP45, KIF18B, RAB28, DIAPH3, CAMSAP2, CDK2AP2, KNCN,
DISC1, PKP4, IST1, AFG2B, NEDD1, CEP295NL, LRPPRC, CHMP5, CFAP77, GNAI2, TUBGCP5, CFAP90, TPT1, CCDC14, IFT70A, TAPT1, EFHC1, SAXO1, SLC1A4, CUL3, DSN1, PAK1, CHD3, CHEK1, RABEP2,
TLN1, SPMIP10, TOPORS, CROCC2, CCDC112, HID1, TBL1XR1, CHD4, SLAIN1, SPAG5, CEP295, CCT7, DNAI2, CIBAR2, CCNA1, MID1IP1, SMC3, TPR, PROSER3, KIF2B, CALML3, TRPV4, PLA2G3, RMDN1, C10orf90,
FBXW8, EEF1AKMT3, DHX9, CLMP, INPPL1, AJUBA, HDAC3, NEUROD4, CHMP6, CCDC66, MACF1, TUBGCP3, TOP2A, TTLL5, TTC8, MYH9, KIF20B, REEP3, CDK5RAP3, CAMSAP3, TBCE, PLK4, DNAI3, XRCC2, MAST1,
CFAP276, EML4, SEPTIN5, CFAP206, TUBB4A, VPS4A, USP44, CLIP3, HSPA6, PPP1R42, PDCD6IP, MAPRE2, MARK1, CEP95, HAUS7, CCDC38, CFAP184, CNTLN, DYNLT2, GAS2L3, SPATC1L, AGBL3, PKD2, KIF17, NUDCD3,
DCUN1D5, SPDL1, ODAD1, KLHL21, IFT81, KCNAB2, NEK6, KIZ, PIERCE1, FAM161B, NUP85, AURKC, NSL1, TUBB1, MAP1S, YEATS2, DCAF1, CEP85L, RILP, DYNC1H1, FBXL7, DYRK1A, SCYL1, BBS2, SVIL,
SNCG, CCT8, TRIM63, EXOC4, CNP, KLHL42, STARD9, CALM2, MAP10, MCRS1, CDCA8, MAP3K11, NLRP3, CKAP5, HOOK1, ARHGAP4, KIF5A, DNM1, FLOT1, GABARAP, WRN, RTRAF, RANGAP1, MAP2K5, CCNE2,
CEP290, NCOR1, PSKH1, CETN3, DYNLT1, ZW10, TUBA3E, RABL2B, PLK5, IFT27, PSEN2, AGTPBP1, ZNF804A, TEDC2, IFT80, FAM161A, RSPH1, OBSL1, CETN1, POC5, TUBB3, RMDN3, ROCK1, BRSK1, SLF1,
PSRC1, IFT43, TMCO5A, RAC1, DVL1, CIAO2B, TRIOBP, PLEKHA7, PLK1, INTU, LSM14A, ANKRD26, ARL2BP, TEKT4, WASH3P, CADPS2, EFCAB6, SMC1A, RITA1, DST, CEP55, NDRG1, TRIP4, GPATCH11, STOX1,
MTCL2, CCNJL, CCDC117, DDX11, CC2D1A, DNAI7, IFT46, PYCARD, ACTR10, ARFGEF2, LZTS2, SSX2IP, MKKS, CCDC124, NUP62, CEP192, SEPTIN3, DIDO1, DCDC2, MECP2, KIF6, MVB12A, SDCCAG8, DCDC1, PRKCQ,
DAAM1, UVRAG, KMT2E, CEP120, AGBL5, TEKT3, ZFYVE19, CLTCL1, CAPN6, NCKAP5, KIF7, NICN1, TEKT1, SNX10, RIMBP3, CLIP4, FMN1, DAPK3, HOOK2, CFAP53, CFAP141, MCPH1, MYO18B, MAD1L1, TMEM67,
DNM2, CFAP161, STK33, TTLL1, TTC39A, KBTBD8, KIF25, TUBG1, GTSE1, MLF1, SPMIP4, AURKB, FIRRM, SEPTIN11, TBC1D30, CLTC, SPAG9, IKBKG, CCNO, ACTR1B, LRWD1, CCDC15, SEPTIN9, TTC19, NR0B1,
TEKT5, IFT57, RABL3, EPB41, TBL1X, CDC25B, SIRT2, ENKUR, AGBL1, CLIP2, NEIL2, TUBB2A, FER, KIF15, REEP1, HAUS1, NDC80, IQGAP2, FLII, APC2, CHP1, INO80, PIERCE2, PACRG, TRIM55,
SPOUT1, TTLL4, TBC1D7, IFT122, NME3, TUBA1B, DRC1, CDC27, ABCA2, MARCKS, MT3, DRC2, CRMP1, SERP1, MASTL, KASH5, ALDOB, CCNB2, RABGAP1, DNAI1, KIF16B, RUVBL1, CCDC78, HAUS4, PAFAH1B1,
LATS1, TUBB, NFS1, FEZ1, CENPE, TUBA4A, ANKRD53, MAD2L2, CCNA2, PPP2CA, SPICE1, CDC45, CCT2, MAPKBP1, RRP7A, CFAP70, TTC12, PINX1, TBCB, CLTB, APPBP2, RAB34, TBCK, OFD1, MISP,
DPP9, CFAP73, STAG1, WASL, TEKT2, IFT70B, TTC28, CCNJ, MTCL1, ATP6V1D, GSK3B, TTLL9, IFT74, HSPB1, CEP135, PRKACB, KIF18A, AXIN1, KIF1C, MAST2, CIRSR, TSGA10, MTUS1, CSNK1D, VPS41,
EML2, KIF28P, GAPDH, HSPA2, DIAPH1, CCDC181, REEP2, KRT18, TMEM63A, ARL2, DNM1L, TADA2A, PRPF19, NEK8, TTLL12, FBXL13, DCTN1, ORC2, DYNLL1, TTLL2, TUBA3C, HTT, ATXN10, KIF9, SKA1,
IFT56, DRC9, UBXN6, KIF5B, CCNB1, SHTN1, MAD2L1BP, GNAI1, KIF23, MAP7D1, VPS4B, DCDC2C, DYNLT2B, FBXO41, AXIN2, CILK1, CEP350, PPFIBP1, DNAH1, PRC1, C11orf97, CDK5, DNAH6, TERF1, RAB11A,
FHDC1, RAD18, AKNAD1, BICDL1, PHLDB2, DZIP1L, CEP128, BAIAP2, MAP1B, MYO18A, BIRC7, SCLT1, ALMS1, TEKTL1, PARP3, PPP4R3B, EML6, TRIM75, DYNC2I2, TUBB6, USO1, PLK2, FAM110B, KIF13A, CFAP263,
DNAH11, ENKD1, SLMAP, RAB24, DAW1, NDE1, ERCC2, MZT1, POC1B, PCGF5, CHMP1A, DNAJA1, TESK1, ZWILCH, BOD1L2, CFAP68, TUBE1, KIF3B, KIAA0753, MAPT, SEPTIN12, RELB, MAK, NIN, SKI,
RAE1, STAG2, FAM110C, CLASP1, NUDC, UMOD, RPS7, PPP4C, ZZZ3, FAM184A, SEPTIN14, CEP57L1, KIF4B, RASSF10, KIF2A, CCDC13, TXNDC9, B9D2, CLASP2, PPP1R12A, MX1, CPAP, USH1G, PSEN1, WRAP73,
CENPF, MAP4, DNAH8, DYNLT3, KIF13B, MAP6, DYNC1I1, KNTC1, LRRC45, DCLRE1B, PPP4R3A, TBATA, ESPL1, USP50, RP2, KIF19, SNPH, TEDC1, BCAS3, PJA2, EXOC7, DNAAF19, LEMD2, CEP152, CHMP2A,
IFT38, PLK3, CEP43, WDR5, TCP1, KLC3, RB1, OPA1, TUBGCP2, PPP2CB, C2CD3, TTLL11, CEP85, TUBGCP6, PIN4, SHCBP1L, FAM234B, DNM3, ODAD3, RANBP10, DDX3X, HAP1, SPEF1, KAT5, HAUS8,
DTX4, ARL6, KANK2, WDR62, ACOT13, NPHP4, TOPBP1, RALBP1, TTL, IFT20, SBDS, ACTB, SPATC1, CCDC102B, CAMK2B, KNSTRN, TPPP, NUBP2, ATP6V0D1, RIBC2, NDN, VAPA, DCTN6, MAPRE1, NAV3,
SPMIP11, TACC1, NDEL1, CEP70, GNAI3, CTDP1, RIMBP3C, EVI5, WNK1, CEP78, CROCC, NUMA1, AGBL4, SPTBN5, AFG2A, DCTN3, CDK5RAP2, RACGAP1, MAPK15, SACK1D, ANAPC7, USP20, MIS12, KLC4, SYNJ1,
DYNC1LI2, ENTR1, DZIP1, RBX1, TTK, PATJ, CIB1, CENPU, TUBA1A, CDC7, MPLKIP, PKHD1, CENATAC, KATNAL1, DUSP21, CFAP126, MYCBP2, BAG2, YPEL5, USP33, KAT2B, BORA, LCK, CCDC88B, ERCC6L2,
PKNOX2, ZNF365, HAUS5, AKNA, TBCC, CEP83, CIMAP3, RAP1GAP2, CEP170, MAP2K1, NUSAP1, RAB11FIP3, ALPK1, DYNLT5, CEP126, BOD1, DNHD1, CCDC88A, TMEM201, MATCAP1, KANK1, LCA5, CLRN1, MLLT11, CDK6,
SNAPIN, FAM110A, HAUS3, EML1, RCC2, CBY1, NEK1, TCHP, SLC8A3, RAB3IP, BEX4, KLHL22, CAPG, HDAC6, KIF3A, CEP19, MAP7, CCSAP, ARHGAP35, TEX35, GRAMD2B, SEPTIN2, CFAP144, SEPTIN10, CKAP2,
RP1, PLEKHG6, NSFL1C, IFT172, TPGS2, CCDC62, DTL, CEP104, TTLL7, IFT52, CCDC18, THAP6, OR2A4, MAP6D1, CTAG2, NEK2, TUBB8B, BIRC5, CSTPP1, NUDT21, BIRC6, RPGR, CPLANE2, TTLL8, SKP1,
DCX, KIF4A, CAMSAP1, INCENP, RIF1, CLIC5, AGBL2, CDC20, CHAMP1, BICD2, BBS4, HAUS2, ATXN7, CEP131, CFAP100, TBCD, KATNA1, SFI1, NEK9, TOGARAM2, TSKS, DYNC2LI1, NEDD9, GPSM2, RAB11FIP4,
STK3, TM9SF2, BRSK2, KIF11, SKA2, MZT2A, CCT3, SGO1, ANKFN1, HECW2, CALM1, DNAH3, TMEM214, CHMP1B, KATNIP, NME7, FRY, HAUS6, CEP162, CYP2A6, HERC2, FSD1, LRP1, GTF2F2, DR1,
UNC119, CIMIP2A, KLHL4, TENT5C, NUP93, CTNNB1, CDC14B, AURKA, TBCA, TUBB2B, KIF22, TUBB4B, SSNA1, AAAS, BCL2L1, CTTN, TRAF5, PCLAF, TEKTIP1, STAU1, SELENOS, CCDC120, FBXO5, FLCN, EML3,
EZR, DNAL1, TTBK2, KPNA7, TUBA4B, CEP44, ZFYVE26, KIF24, EFHC2, LRRC49, GLE1, FANK1, INVS, TBC1D31, CLTA, CDKL5, SPIN1, APC, H2AX, TRAPPC14, IFT140, ZNF766, NSUN2, PRKCA, RAB6C,
TUBB8, RADIL, JADE1, FBXO31, TRIM54, TTC23L, NEK7, CCT6A, PIBF1, PPP2R5A, CCDC187, E4F1, USH2A, SPEF2, FMN2, MAP2K2, SPAG8, RBBP6, DYNC2H1, CFAP210, DYNLRB1, KLC2, CFAP95, CEP41, BCL2L10,
STIL, CASP1, KIF21A, DCAF12, LZTFL1, KIF3C, WDR47, CFAP410, SNX4, CFAP157, CCT4, SAC3D1, CLIC4, MNS1, ATF5, PARD6A, CHMP7, MID1, LRP8, AKAP9, CLIP1, CBX3, DRC10, PPFIA1, PTP4A1,
BBS7, RIBC1, CCDC57, CCDC8, PRKAR2A, SPRY2, NINL, ALS2, ATF4, CDIP1, TTLL13, CABCOCO1, CFAP52, EMD, MAEA, BBS1, IQGAP1, DYNLT4, CDC16, SLC16A1, HNRNPU, CCDC141, BCL10, ARHGAP18, HEPACAM2,
STX1B, ANAPC5, CFAP221, DNAI4, MICAL3, RGCC, ODF1, TUBA3D, CCND3, BRCA1, DLG1, SAA1, SLAIN2, ADCY10, MAD2L1, CIMIP2B, DNAH10, KIF1B, NAV1, FNIP2, RMDN2, MARCHF7, CFAP107, EVC, CDC14C,
DYNLRB2, DNAH9, HMMR, SPACA9, TNKS, CUL7, HYLS1, PRKAR2B, PCNT, ANXA11, TPPP2, CSAG1, CFAP58, KHDC3L, SAXO4, ECT2, SEPTIN4, SLC25A5, WDR90, SPAST, USP9X, ATM, RILPL2, KIRREL2, CRHBP,
LYST, MYH10, CDC42, DLGAP5, CDK2, FNTB, DCTN4, CDC42EP4, ERC1, AKT1, MAP2, RAD21, TP53, RPS3, SMC6, LRRCC1, CNTROB, GLI2, UXT, GOLGA2, ARL13B, TNKS2, JTB, SHCBP1, NUBP1,
KIAA1217, RAD51, HSPH1, DTNBP1, SEPTIN1, CETN2, MMS19, HSPA1A, ZNF207, MAST3, TACC3, TUBA1C, USP2, MTUS2, SCTR, MZT2B, DZANK1, KIFC2, CLNS1A, CCNF, MARK4, CCND1, CEP89, KIF21B, NR3C1,
PPP2R1A, HASPIN, CCDC42, MEIG1, SPATA7, PRKCZ, ODF2

Exact source: GO:0015630
